Gene list: steatorrhea
Species: Mus musculus (genes given as human orthologs)
Database: Harmonizome dataset MPO Gene-Phenotype Associations
Link: http://www.informatics.jax.org/searches/Phat.cgi?id=MP:0002791
Set type: phenotype
Association: gene-phenotype associations from phenotyping studies of knockout mice
Measurement: association by various assays depending on phenotype

Genes (7):
CLPS, CYP7A1, CYP8B1, EIF2AK3, NKX2-3, SLC10A2, TNF
